Organism: Homo sapiens
Source: miEAA, GO Annotations indirect mature

microRNAs (4):
- hsa-miR-455-3p
- hsa-miR-198
- hsa-miR-5584-3p
- hsa-miR-526b-5p

microRNA set: isoprenoid diphosphate phosphatase activity (GO:0106405)
